Organism: Xenopus tropicalis
Source: Alliance of Genome Resources disease annotations
Evidence codes: IEA electronic annotation

Associated genes (1):
- cp (ceruloplasmin (ferroxidase)): implicated via orthology, IEA based on CP (Hsa), Cp (Mmu)

Disease: aceruloplasminemia
An iron metabolism disease that has material basis in a mutation in the ceruloplasmin gene characterized by progressive neurodegeneration of the retina and basal ganglia and diabetes mellitus.
Identifier: DOID:0050711
Synonyms: CP-RELATED CONDITION; DEFICIENCY OF FERROXIDASE; familial apoceruloplasmin deficiency; hereditary hypoceruloplasminemia; NBIA10; neurodegeneration with brain iron accumulation-10
Parent terms: is a autosomal recessive disease; is a neurodegenerative disease; is a iron metabolism disease; is a inherited metabolic disorder
